GO term: positive regulation of adaptive immune memory response
Species: Gallus gallus
Database: Gene Ontology annotations
Description: Any process that activates or increases the frequency, rate or extent of adaptive immune memory response.
Identifier: GO:1905676
Synonyms: up regulation of adaptive immune memory response; up-regulation of adaptive immune memory response; upregulation of adaptive immune memory response
Parent terms: is a positive regulation of adaptive immune response; is a regulation of adaptive immune memory response
Regulates: positively regulates adaptive immune memory response
Aspect: biological process
Evidence codes: IEA electronic annotation

Genes annotated directly (1):
- CD81 (CD81 molecule): involved in, IEA
